Set: TG(14:1(9Z)/24:1(15Z)/16:1(9Z))
Species: Homo sapiens
Database: Harmonizome dataset HMDB Metabolites of Enzymes
Link: http://www.hmdb.ca/metabolites/HMDB48047
Set type: metabolite
Association: protein-metabolite associations by manual literature curation
Measurement: association by literature curation

Genes (34):
- LIPG (lipase G, endothelial type)
- PNLIPRP2 (pancreatic lipase related protein 2 (gene/pseudogene))
- MTTP (microsomal triglyceride transfer protein)
- LIPA (lipase A, lysosomal acid type)
- LIPC (lipase C, hepatic type)
- CES1 (carboxylesterase 1)
- MOGAT3 (monoacylglycerol O-acyltransferase 3)
- APOA5 (apolipoprotein A5)
- CPT1B (carnitine palmitoyltransferase 1B)
- CEL (carboxyl ester lipase)
- SLC27A1 (solute carrier family 27 member 1)
- P4HB (prolyl 4-hydroxylase subunit beta)
- LPL (lipoprotein lipase)
- LIPF (lipase F, gastric type)
- CPT1A (carnitine palmitoyltransferase 1A)
- CETP (cholesteryl ester transfer protein)
- APOE (apolipoprotein E)
- LIPE (lipase E, hormone sensitive type)
- PNPLA3 (patatin like domain 3, 1-acylglycerol-3-phosphate O-acyltransferase)
- APOA1 (apolipoprotein A1)
- APOC3 (apolipoprotein C3)
- PNPLA4 (patatin like domain 4, phospholipase and triacylglycerol lipase)
- CPT2 (carnitine palmitoyltransferase 2)
- MGLL (monoglyceride lipase)
- DGAT1 (diacylglycerol O-acyltransferase 1)
- MOGAT2 (monoacylglycerol O-acyltransferase 2)
- PNLIPRP1 (pancreatic lipase related protein 1)
- APOB (apolipoprotein B)
- PNLIP (pancreatic lipase)
- DGAT2 (diacylglycerol O-acyltransferase 2)
- APOA4 (apolipoprotein A4)
- MOGAT1 (monoacylglycerol O-acyltransferase 1)
- PLB1 (phospholipase B1)
- CD36 (CD36 molecule (CD36 blood group))
